Organism: Rattus norvegicus
Source: miEAA, GO Annotations mature

microRNAs (1):
- rno-miR-30d-5p

microRNA set: regulation of membrane repolarization (GO:0060306)
